Organism: Aspergillus nidulans FGSC A4
Source: Gene Ontology annotations
Aspect: biological process
Evidence codes: IBA biological aspect of ancestor; IEA electronic annotation

Genes annotated directly (3):
- ANIA_02069 (cytochrome b5-like heme/steroid binding domain-containing protein): involved in, IBA
- ANIA_04465 (INSIG family protein): involved in, IBA
- ANIA_07211 (EXPERA domain-containing protein): involved in, IBA

Genes annotated directly: involved in, IEA (5):
erg24B, erg4A, erg1, erg2, erg4

Further genes annotated to more specific terms (33):
ANIA_11065, ANIA_01614, ANIA_02830, ANIA_01901, idi1, cprA, ANIA_08249, erg9, mcr1, ANIA_09275, ANIA_06973, erg5, hmg1, erg13, ANIA_08907, ANIA_11081, ANIA_05585, erg8, erg10B, erg6, ANIA_00521, ANIA_06386, ANIA_01593, ANIA_04243, ANIA_03638,
ANIA_06506, ANIA_02404, ANIA_07926, ANIA_07575, ANIA_00949, erg12, ANIA_04373, ANIA_08283

GO term: sterol biosynthetic process
The chemical reactions and pathways resulting in the formation of sterols, steroids with one or more hydroxyl groups and a hydrocarbon side-chain in the molecule.
Identifier: GO:0016126
Synonyms: sterol anabolism; sterol biosynthesis; sterol formation; sterol synthesis
Parent terms: is a steroid biosynthetic process; is a sterol metabolic process
Child terms with annotated genes: ergosterol biosynthetic process (38)
